Herpes zoster oticus
Homo sapiens, Enrichr library Rare Diseases AutoRIF ARCHS4 Predictions

Set type: genes associated with a disease
Resource: https://amp.pharm.mssm.edu/geneshot/

Genes (200):
A2M, ABCD1, ABHD12, ACAA1, ACAP3, ACIN1, ACP2, AGAP3, AGPAT3, AGT, AHSG, ALB, ALDH4A1, AMBP, ANAPC2, AP1B1, APOA2, APOB, APOC1, APOC4-APOC2, APOE, APOH, APOM, ARFGAP1, ARHGEF10L,
ARHGEF11, ARHGEF2, ARL8A, ASGR1, ASGR2, ATP6V0C, ATRN, ATXN2L, ATXN7L3, BAG6, BCL3, C1QA, C1QC, C2orf72, C3, C4A, C5, CALM3, CD68, CFB, CHMP4B, CLASRP, CLCN7, CLIP2, CLPTM1,
CLSTN3, CMTR1, CSF1R, CTSB, CTSZ, CYP27A1, DAGLA, DGKZ, DNAJC5, DNM2, DOT1L, EHD1, EPOP, F11, F2, F5, F7, FBRS, FBXL19, FCGRT, FGA, FGB, FGG, FGL1, FMO5,
FTCD, FURIN, GAA, GAK, GAS7, GJB1, GLUD1, GLYCTK, GNB1, GRAMD1A, GRINA, GRN, HGD, HIRA, HNF4A, HNMT, HPN, HTT, INF2, ISY1-RAB43, ITIH2, ITIH3, KHNYN, LAMP1, LILRB4,
LSS, MAN2B1, MAPKAPK2, MGAT1, MGRN1, MINK1, MLXIPL, MMP19, MOGS, MST1, MST1P2, MTSS2, MYO9B, NECTIN2, NEURL4, NFKB2, NINJ1, NOMO1, NOMO2, NOP9, NPLOC4, NUCB1, OGFR, ORM2, PAH,
PC, PCK2, PCYT2, PDXK, PFKFB3, PI4KA, PIP5K1C, PLD3, PLEKHM2, PNPLA6, POM121, POR, PPARD, PPP1R9B, PPP6R1, PPP6R2, PROC, PRODH2, PRRC2A, PSAP, RAB35, RAB5C, RAPGEF1, RASSF4, REXO1,
RPTOR, RUSF1, SBF1, SCAF1, SDF4, SELENOP, SEMA4G, SEMA6B, SEPHS2, SEPTIN9, SERPINA1, SERPINA3, SERPINA7, SERPIND1, SERPINF2, SIGLEC1, SIRPA, SLC15A3, SLC23A2, SLC38A3, SLC39A14, SLCO2B1, SMG5, SMLR1, SPHK1,
SRC, SREBF2, STAB1, SUPT6H, SYMPK, TAOK2, TF, TGOLN2, TJP2, TM9SF4, TMEM259, TMEM63B, TNIP1, TOLLIP, TOM1, TP53INP2, TPCN1, UBR4, UGT2B10, UPF1, USF2, VTN, WBP2, XAB2, ZC3H7B
